# hemidesmosome

Organism: Homo sapiens
Source: Harmonizome dataset GO Cellular Component Annotations 2025
Set type: cellular component
Association: gene-cellular component associations from curated gene annotations
Measurement: association by literature curation

A cell-substrate junction that forms a point of contact between the basal surface of epithelial cells and the basal lamina. Morphologically resembles desmosomes; attached to intermediate filaments. (Gene Ontology, GO_0030056)

Genes (7):
ERBIN, COL17A1, ITGB4, JUP, EPPK1, PLEC, DST

Link: http://amigo.geneontology.org/amigo/term/GO:0030056
